GO term: transcription elongation factor complex
Species: Saccharomyces cerevisiae S288C
Database: Gene Ontology annotations
Description: Any protein complex that interacts with RNA polymerase II to increase (positive transcription elongation factor) or reduce (negative transcription elongation factor) the rate of transcription elongation.
Identifier: GO:0008023
Parent terms: is a nuclear protein-containing complex; part of nucleoplasm
Child terms with annotated genes: nucleoplasmic THO complex (4); cyclin/CDK positive transcription elongation factor complex (4); Cdc73/Paf1 complex (7); DSIF complex (2); FACT complex (2); elongin complex (2)
Aspect: cellular component
Evidence codes: IBA biological aspect of ancestor; IDA direct assay

Genes annotated directly (2):
- ELF1 (Elf1p): part of, IDA PMID:20818391; IBA
- SPT6 (chromatin-remodeling histone chaperone SPT6): part of, IBA

Further genes annotated to more specific terms (20):
BUR2, CCR4, CDC73, CTK1, CTK2, CTK3, CTR9, ELA1, ELC1, HPR1, LEO1, MFT1, PAF1, POB3, RTF1, SPT16, SPT4, SPT5, THO2, THP2
